# spanning component of membrane

Organism: Homo sapiens
Source: miEAA, miRPathDB GO Cellular component mature

microRNAs (1):
- hsa-miR-550b-3p
